# CCAAT/enhancer binding proteins  (CEBP)

Organism: Homo sapiens
Source: HGNC gene groups

References: PMID:21257317.

Members (6):
- CEBPE (CCAAT enhancer binding protein epsilon)
- CEBPA (CCAAT enhancer binding protein alpha)
- CEBPB (CCAAT enhancer binding protein beta)
- CEBPG (CCAAT enhancer binding protein gamma)
- CEBPD (CCAAT enhancer binding protein delta)
- CEBPZ (CCAAT enhancer binding protein zeta)

Identifier: HGNC group 1165
